Organism: Mus musculus
Source: Gene Ontology annotations
Aspect: biological process
Evidence codes: IBA biological aspect of ancestor; IEA electronic annotation; ISO sequence orthology; ISS sequence or structural similarity

Genes annotated directly (4):
- Slc23a3 (solute carrier family 23 (nucleobase transporters), member 3): involved in, ISS; ISO
- Slc29a1 (solute carrier family 29 (nucleoside transporters), member 1): involved in, IEA; ISO
- Slc29a2 (solute carrier family 29 (nucleoside transporters), member 2): involved in, ISS; IBA; ISO; IEA
- Slc43a3 (solute carrier family 43, member 3): involved in, ISS; IEA; ISO

GO term: hypoxanthine transport
The directed movement of hypoxanthine, 6-hydroxypurine, into, out of or within a cell, or between cells, by means of some agent such as a transporter or pore.
Identifier: GO:0035344
Synonyms: 6-hydroxypurine transport; hypoxanthine transmembrane transport
Parent terms: is a purine nucleobase transport
